MPO Gene-Phenotype Associations
Organism: Mus musculus (genes given as human orthologs)
Source: Harmonizome
observed phenotypes of transgenic mice collected from mouse phenotyping studies

## absent scrotum
Congenital absence of the scrotum. (Human Phenotype Ontology, HP_0008707)
Genes: AR, CYP11A1, FOXP3, HOXA10

## absent vertebral transverse processes
loss of the bony protrusions on either side of the arch of a vertebrae at the point where the lamina joins the pedicle, between the superior and inferior articular processes; muscles and ligaments attach to these processes (Mammalian Phenotype Ontology, MP_0000139)
Genes: PAX1, UNCX

## absent brain ependyma motile cilia
absence of the tiny, motile hair-like projections from the epithelial cells that line the ventricles in the brain, which beat in concert and to move cerebrospinal fluid (Mammalian Phenotype Ontology, MP_0011057)
Genes: FOXJ1

## exocrine pancreas atrophy
acquired diminution of the size of the acinar gland portion of the pancreas that secretes digestive enzymes, associated with wasting as from death and reabsorbtion of cells, diminished cellular proliferation, decreased cellular volume, pressure, ischemia, malnutrition, reduced function or malfunction, or hormonal changes (Mammalian Phenotype Ontology, MP_0009164)
Genes: SIRT1

## brainstem hemorrhage
bleeding into the brain stem (Mammalian Phenotype Ontology, MP_0006051)
Genes: CBFB, CX3CR1, NDUFS4

## abnormal basilar artery morphology
any structural anomaly of the unpaired artery that is formed by the union of the two vertebral arteries, runs forward within the skull just under the pons, divides into the two posterior cerebral arteries, and supplies the pons, cerebellum, posterior part of the cerebrum, and the inner ear (Mammalian Phenotype Ontology, MP_0013186)
Genes: MRTFB

## absent humerus
Missing humerus bone associated with congenital failure of development. (Human Phenotype Ontology, HP_0003862)
Genes: FGF10

## urinary bladder cysts
abnormal membranous pouches or sacs usually filled with a fluid or viscous substance found along the internal lining of the urinary bladder (Mammalian Phenotype Ontology, MP_0011828)
Genes: HOXA13

## abnormal pancreas regeneration
deviation from the normal ability of the pancreas to regenerate healthy tissue following injury (Mammalian Phenotype Ontology, MP_0005518)
Genes: SPINK1, SYCN

## dilated oviduct
an expansion in the volume or area of the tube through which the ova pass from the ovary to the uterus, usually with an increase in contained fluid (Mammalian Phenotype Ontology, MP_0009069)
Genes: CBL, PAX8

## increased curvature of awl hairs
greater bending arch of the awl hairs (Mammalian Phenotype Ontology, MP_0000401)
Genes: ETS2

## dilated scala media
stretched or widened aperture of the luminal space of the spirally arranged membranous tube suspended within the cochlea, lying between and separating the scala vestibuli and scala tympani (Mammalian Phenotype Ontology, MP_0008309)
Genes: ATP6V0A4, FGF3, SLC26A4

## abnormal loop of henle ascending limb thick segment morphology
any structural anomaly of the distal sub-portion of the ascending loop of Henle which is lined by simple cuboidal epithelium and enters the renal cortex to empty a hypotonic filtrate into the distal convoluted tubule (Mammalian Phenotype Ontology, MP_0011344)
Genes: INVS, MKS1, UMOD

## increased urine microglobulin level
greater than the normal amount of any globulin (or any fragment of a globulin) of low molecular weight in the urine (Mammalian Phenotype Ontology, MP_0011555)
Genes: CLCN5, GPRC6A, LRP2

## abnormal nuchal region morphology
any structural anomaly of the posterior region of the neck, including the suboccipital region (Mammalian Phenotype Ontology, MP_0012723)
Genes: AKAP13, NPRL3

## abnormal urine organic anion level
any change in the amount of organic anions in the urine (Mammalian Phenotype Ontology, MP_0006272)
Genes: ABCC4, SLC22A6, SLC22A8, UMOD

## abnormal sperm end piece morphology
any structural anomaly in the short remaining region of the sperm flagellum, which contains only the axoneme surrounded by the plasma membrane (Mammalian Phenotype Ontology, MP_0009837)
Genes: AKAP4

## increased urine selenium level
greater than normal amount of selenium in the urine (Mammalian Phenotype Ontology, MP_0011770)
Genes: LRP2

## abnormal hepatoblast differentiation
developmental anomaly or inability of hepatoblasts to differentiate into hepatocytes and cholangiocytes (Mammalian Phenotype Ontology, MP_0012242)
Genes: ONECUT1

## blotchy skin
regions of spotted discoloration appearing in the dermal tissue (Mammalian Phenotype Ontology, MP_0002897)
Genes: SNAP25

## increased diameter of ulna
increased width of the cross-sectional distance that extends from one lateral edge of the ulna, through its center and to the opposite lateral edge (Mammalian Phenotype Ontology, MP_0008163)
Genes: FGF9, GLI3, HOXA11, PKDCC

## increased aggression towards females
when compared to controls, subjects exhibit greater than the normal level of domineering, assaultive posture and/or hostile physical action toward female mice (Mammalian Phenotype Ontology, MP_0001356)
Genes: CYP19A1, ESR1, NOS1, TPH2

## delayed allantois development
late onset of development of the fetal membrane which contributes to the formation of the umbilical cord and placental blood vessels (Mammalian Phenotype Ontology, MP_0004558)
Genes: BMP2, BMP8B, SMAD1, TBX4

## increased circulating atrial natriuretic factor
greater than the normal concentration of the peptide hormone in the blood that regulates the water-electrolyte balance and acts as a vasodilator (Mammalian Phenotype Ontology, MP_0005522)
Genes: KCNJ11, NPR1, SLC12A1, SLC4A5, VDR

## bifid atrial appendage
a cardiac anomaly whereby the left or right atrial appendage is cleaved, forming two separate pouches connected by a thin strand of muscular tissue (Mammalian Phenotype Ontology, MP_0004253)
Genes: GJA5

## duodenal ulcer
Adding UMLS CUI for Curling Ulcer C0013295. (Human Disease Ontology, DOID_1724)
Genes: PLG

## increased salivation
Genes: GRK5, PTS

## enlarged corpus epididymis
increase in the average size of the body of the epididymis (Mammalian Phenotype Ontology, MP_0009256)
Genes: HEXB

## abnormal atrium myocardial trabeculae morphology
any structural anomaly of the supporting bundles of muscular fibers lining the walls of the atria (Mammalian Phenotype Ontology, MP_0010581)
Genes: NTF3

## absent styloid process
absence of the slender needle-like pointed projection that runs downward and slightly forward from the base of the inferior surface of the petrous portion of the temporal bone to join the tympanic portion (Mammalian Phenotype Ontology, MP_0008386)
Genes: HOXA2

